GO term: galactoside binding
Species: Dictyostelium discoideum
Database: Gene Ontology annotations
Description: Binding to a glycoside in which the sugar group is galactose.
Identifier: GO:0016936
Parent terms: is a carbohydrate derivative binding
Aspect: molecular function
Evidence codes: IDA direct assay

Genes annotated directly (1):
- dscE (discoidin II): enables, IDA PMID:18384150
